Relations of Homo sapiens BAG6 in curated interaction databases, through Pathway Commons

BAG6 interacts with AAR2 (BioGRID) [PMID 28515276]; ABCG2 (BioGRID) [PMID 32645369]; ACTR8 (IntAct/BioGRID) [PMID 26496610]; ACVR1B (BioGRID) [PMID 21988832]; ADCK2 (IntAct/BioGRID) [PMID 32707033]; AGBL4 (BioGRID) [PMID 33961781]; AIFM1 (BioGRID) [PMID 18056262, 23077592]; AKAP1 (BioGRID) [PMID 32877691, 34079125]; AKAP9 (IntAct) [PMID 32814053]; AKT1 (BioGRID) [PMID 34941261]; ALS2 (IntAct) [PMID 32814053]; AMBN (IntAct) [PMID 32814053]; AMBRA1 (BioGRID) [PMID 30166453]; AMFR (BioGRID) [PMID 21636303, 23246001, 24424410, 26424800, 27387505, 32614325]; AMTN (IntAct/BioGRID) [PMID 32296183]; ANTKMT (IntAct/BioGRID/HPRD) [PMID 16169070]; ANTXR1 (BioGRID) [PMID 34285210]; ANXA7 (IntAct/BioGRID) [PMID 21900206]; ANXA8 (IntAct) [PMID 32814053]; AP3B1 (IntAct) [PMID 32814053]; APBB1IP (IntAct/BioGRID) [PMID 32296183]; APLP2 (BioGRID) [PMID 22641691]; APOBEC3B (BioGRID) [PMID 34004371]; APP (IntAct/BioGRID) [PMID 31904842, 32814053, 35542047]; AQP8 (IntAct) [PMID 32814053].
BAG6 interacts with AR (BioGRID) [PMID 32814769]; ARHGAP29 (IntAct) [PMID 32814053]; ARL2BP (IntAct) [PMID 32814053]; ARPC3 (IntAct/BioGRID/HPRD) [PMID 16169070]; ASB3 (IntAct) [PMID 32814053]; ASB9 (IntAct) [PMID 32814053]; ASCC2 (IntAct/BioGRID) [PMID 26496610]; ASIC4 (IntAct) [PMID 32814053]; ATM (IntAct/BioGRID) [PMID 26496610]; ATN1 (IntAct/BioGRID/HPRD) [PMID 16713569]; ATP6V1B1 (IntAct) [PMID 32814053]; ATXN2 (IntAct/BioGRID/HPRD) [PMID 16713569, 32814053]; ATXN3 (BioGRID) [PMID 30455355]; AXL (IntAct/BioGRID) [PMID 32707033]; B2M (IntAct/BioGRID/HPRD) [PMID 16169070]; BAHD1 (IntAct) [PMID 32814053]; BAIAP2L1 (IntAct/BioGRID) [PMID 26496610]; BAP1 (BioGRID) [PMID 35446349]; BCHE (IntAct) [PMID 32814053]; BECN1 (IntAct) [PMID 32814053]; BIRC3 (BioGRID) [PMID 30948266]; BLMH (IntAct/BioGRID) [PMID 26496610]; BLTP3A (IntAct/BioGRID) [PMID 26496610]; BRCC3 (IntAct) [PMID 19615732]; BRD4 (BioGRID) [PMID 35987950].
BAG6 interacts with BRK1 (IntAct) [PMID 32814053]; C1QA (BioGRID) [PMID 21988832]; C2CD5 (IntAct/BioGRID) [PMID 26496610]; C9orf78 (BioGRID) [PMID 35241646]; CALU (IntAct/BioGRID) [PMID 26496610]; CAST (IntAct/BioGRID) [PMID 26496610]; CCDC196 (IntAct) [PMID 32814053]; CCDC6 (BioGRID) [PMID 26496610]; CCDC88A (IntAct/BioGRID) [PMID 26496610]; CCNB1IP1 (BioGRID) [PMID 24981174]; CCNQ (IntAct/BioGRID) [PMID 28514442]; CCT8 (IntAct) [PMID 32814053]; CD248 (IntAct) [PMID 32814053]; CD274 (BioGRID) [PMID 36376293]; CD93 (BioGRID) [PMID 21988832]; CDC23 (IntAct) [PMID 32814053]; CDCA5 (IntAct/BioGRID) [PMID 26496610]; CDK16 (IntAct/HPRD) [PMID 16169070]; CDK18 (IntAct/BioGRID) [PMID 23602568, 26496610]; CDK4 (IntAct/BioGRID/HPRD) [PMID 16169070, 17353931]; CDK5 (BioGRID) [PMID 21900206]; CDK8 (IntAct/BioGRID) [PMID 26496610]; CDKN1A (IntAct/BioGRID) [PMID 21900206, 21988832]; CDKN2A (IntAct/BioGRID) [PMID 26496610]; CDKN3 (BioGRID) [PMID 27432908].
BAG6 interacts with CDSN (BioGRID) [PMID 32296183]; CEBPZ (IntAct/BioGRID) [PMID 26496610]; CENPV (IntAct) [PMID 32814053]; CEP170P1 (IntAct/BioGRID) [PMID 26496610]; CEP55 (IntAct/BioGRID) [PMID 26496610]; CERK (IntAct/BioGRID) [PMID 26496610]; CFTR (IntAct) [PMID 31324722, 36012204]; CHMP5 (IntAct/BioGRID) [PMID 26496610]; CHN2 (IntAct/BioGRID/HPRD) [PMID 16169070]; CIAO1 (IntAct) [PMID 17353931]; CILK1 (BioGRID) [PMID 16954377]; CLU (BioGRID) [PMID 21988832]; CNOT1 (IntAct/BioGRID) [PMID 26496610]; CNST (IntAct) [PMID 32814053]; CNTRL (IntAct/BioGRID) [PMID 26496610]; COG8 (IntAct) [PMID 32814053]; CREM (IntAct) [PMID 32814053]; CRIPTO (IntAct/BioGRID/HPRD) [PMID 16169070]; CRLF3 (IntAct) [PMID 32814053]; CRY1 (IntAct/BioGRID) [PMID 26496610]; CRYBA2 (IntAct) [PMID 32814053]; CSAG1 (IntAct) [PMID 32761762]; CSAG2 (IntAct) [PMID 32761762]; CSAG3 (IntAct) [PMID 32761762]; CSNK2B (BioGRID) [PMID 21900206].
BAG6 interacts with CSTF2 (IntAct/BioGRID/HPRD) [PMID 16169070]; CTAG1A (IntAct/BioGRID) [PMID 32296183]; CTAG1B (IntAct/BioGRID) [PMID 32296183]; CTBP1 (BioGRID) [PMID 36688959]; CTCFL (BioGRID) [PMID 18765639]; CTSB (IntAct/BioGRID/HPRD) [PMID 16169070]; CTSE (IntAct/BioGRID/HPRD) [PMID 16169070]; CTSL (BioGRID) [PMID 21900206]; CUL7 (BioGRID) [PMID 24711643]; CXCL8 (BioGRID) [PMID 21988832]; CYRIB (IntAct) [PMID 32814053]; CYSRT1 (IntAct/BioGRID) [PMID 32296183]; DBNL (IntAct) [PMID 32814053]; DCTN1 (IntAct) [PMID 32814053]; DDI2 (BioGRID) [PMID 27114451]; DEPTOR (BioGRID) [PMID 35216969]; DERL2 (BioGRID) [PMID 22174835, 24594942]; DESI1 (BioGRID) [PMID 29666234]; DKK3 (IntAct) [PMID 32814053]; DMKN (IntAct/BioGRID) [PMID 32296183]; DMWD (IntAct) [PMID 32814053]; DNAJA4 (IntAct/BioGRID) [PMID 26496610]; DNAJB11 (IntAct/BioGRID/HPRD) [PMID 16169070, 21900206]; DNAJB12 (BioGRID) [PMID 33957083]; DNAJC5 (BioGRID) [PMID 33957083].
BAG6 interacts with DNAJC5G (BioGRID) [PMID 33957083]; DOT1L (IntAct/BioGRID) [PMID 22373577]; DPP9 (IntAct) [PMID 32814053]; DPT (IntAct/BioGRID/HPRD) [PMID 16169070]; DPYS (IntAct) [PMID 32814053]; DR1 (IntAct) [PMID 32814053]; DSN1 (IntAct) [PMID 32814053]; DYNC1H1 (BioGRID) [PMID 35271311]; E2F8 (IntAct) [PMID 32814053]; ECHS1 (IntAct/BioGRID) [PMID 26496610]; EDN1 (IntAct/BioGRID/HPRD) [PMID 16169070]; EEF1AKMT3 (BioGRID) [PMID 23349634]; EEF1D (BioGRID) [PMID 22863883]; EFEMP1 (IntAct/BioGRID) [PMID 25416956, 31515488]; EFEMP2 (IntAct/BioGRID/HPRD) [PMID 16189514, 32296183]; EGLN3 (BioGRID) [PMID 26972000]; EIF3F (IntAct) [PMID 32814053]; EIF3H (IntAct/BioGRID) [PMID 26496610]; ELP1 (IntAct/BioGRID/HPRD) [PMID 16169070]; ENOPH1 (IntAct/BioGRID) [PMID 26496610]; EP300 (BioGRID/HPRD) [PMID 17403783, 21726808, 29706626, 33742100]; ERLIN1 (BioGRID) [PMID 35271311]; ERLIN2 (BioGRID) [PMID 35271311]; ESR2 (BioGRID) [PMID 29509190]; ESRP1 (IntAct) [PMID 32814053].
BAG6 interacts with ETF1 (IntAct/BioGRID) [PMID 26496610]; EWSR1 (BioGRID) [PMID 24999758]; FAF1 (BioGRID) [PMID 24885147]; FAF2 (BioGRID) [PMID 23246001, 23665563, 26389662]; FAM117B (IntAct) [PMID 32814053]; FAM135B (IntAct) [PMID 32814053]; FAM13A (HPRD) [PMID 16169070]; FAM9B (IntAct/BioGRID) [PMID 25416956]; FANCD2 (IntAct/BioGRID) [PMID 26496610]; FANCL (BioGRID) [PMID 24981174]; FAR1 (IntAct) [PMID 32814053]; FAS (BioGRID) [PMID 21988832]; FBXO38 (BioGRID) [PMID 30804394]; FBXO7 (BioGRID) [PMID 27503909, 34060591]; FGF21 (IntAct) [PMID 32814053]; FIS1 (BioGRID) [PMID 32877691]; FKBP2 (IntAct/BioGRID/HPRD) [PMID 16169070]; FN1 (IntAct/BioGRID) [PMID 19738201]; FNDC3A (IntAct/BioGRID) [PMID 26496610]; FURIN (IntAct/BioGRID) [PMID 26496610]; FUS (IntAct) [PMID 32814053]; FUZ (IntAct/BioGRID) [PMID 28514442, 33961781]; FYN (IntAct) [PMID 32814053]; FZD4 (BioGRID) [PMID 21900206]; FZR1 (BioGRID) [PMID 33306668].
BAG6 interacts with GADD45A (BioGRID) [PMID 21900206]; GATA1 (IntAct) [PMID 32814053]; GET3 (BioGRID) [PMID 22863883, 24885147, 24981174, 33961781]; GET4 (IntAct/BioGRID) [PMID 23665563, 24981174, 25535373, 26186194, 26496610, 28514442 and 6 more]; GINS3 (IntAct) [PMID 32814053]; GLRA2 (IntAct/HPRD) [PMID 16169070]; GMPPA (IntAct) [PMID 32814053]; GOLGA1 (IntAct/BioGRID) [PMID 26496610]; GOLGA6L9 (IntAct/BioGRID) [PMID 32296183]; GRN (IntAct) [PMID 32814053]; GRWD1 (BioGRID) [PMID 29991511]; GSK3B (BioGRID) [PMID 21900206]; GTF2F2 (IntAct/BioGRID) [PMID 17643375, 26496610]; GTF2IRD1 (IntAct/BioGRID) [PMID 26496610]; GTF3C3 (IntAct) [PMID 32814053]; H2AC6 (IntAct) [PMID 32814053]; H3-5 (IntAct) [PMID 32814053]; H3C13 (BioGRID) [PMID 22373577]; H3C14 (BioGRID) [PMID 22373577]; H3C15 (BioGRID) [PMID 22373577]; HAPSTR1 (BioGRID) [PMID 35776542]; HAUS1 (IntAct) [PMID 32814053]; HAVCR2 (BioGRID) [PMID 22863785]; HECTD3 (BioGRID) [PMID 24981174]; HEXA (IntAct/BioGRID) [PMID 26496610].
BAG6 interacts with HEXIM1 (BioGRID) [PMID 29845934]; HIPK4 (IntAct/BioGRID) [PMID 32707033]; HLA-A (BioGRID) [PMID 21636303]; HNF1A (BIND) [PMID 14988562]; HNF4A (BIND) [PMID 14988562]; HNRNPD (IntAct/BioGRID) [PMID 26496610]; HSPA13 (BioGRID) [PMID 21988832]; HSPA1A (BioGRID) [PMID 11230127]; HSPA1B (BioGRID) [PMID 11230127]; HSPA2 (BioGRID) [PMID 26153132]; HSPA5 (IntAct/BioGRID) [PMID 26496610]; HSPA7 (BioGRID) [PMID 11230127]; HSPA8 (HPRD) [PMID 11230127]; HSPB1 (IntAct) [PMID 32814053]; HTT (IntAct/BioGRID) [PMID 25959826]; HULC (BioGRID) [PMID 32572027]; HUWE1 (BioGRID) [PMID 24981174]; ICAM5 (IntAct/BioGRID) [PMID 26496610]; ICOS (IntAct) [PMID 27135603]; IER3 (BIND/IntAct) [PMID 15451437]; IFI35 (IntAct) [PMID 32814053]; IFITM3 (IntAct/BioGRID) [PMID 30833792]; IGF2 (BioGRID) [PMID 21900206]; IGFBP1 (IntAct) [PMID 32814053]; IGFBP4 (IntAct) [PMID 32814053].
BAG6 interacts with IGFBP5 (IntAct/BioGRID/HPRD) [PMID 16169070]; IKBKE (IntAct/BioGRID) [PMID 32707033]; IL16 (IntAct) [PMID 32814053]; IL17RC (IntAct/BioGRID) [PMID 28514442]; IMMT (IntAct/BioGRID/HPRD) [PMID 16169070]; INSIG2 (BioGRID) [PMID 19815544]; IP6K3 (IntAct/BioGRID) [PMID 26496610]; IPO4 (IntAct/BioGRID) [PMID 26496610]; IQCG (IntAct/BioGRID/HPRD) [PMID 16169070]; ITGB3BP (IntAct) [PMID 32814053]; ITGB4 (IntAct/BioGRID) [PMID 26496610]; KAZALD1 (IntAct) [PMID 32814053]; KBTBD4 (BioGRID) [PMID 35379950]; KCNAB2 (IntAct/BioGRID) [PMID 26496610]; KCNK3 (IntAct) [PMID 36012204]; KIF1B (IntAct) [PMID 32814053]; KIF21B (IntAct/BioGRID) [PMID 26496610]; KIF2A (IntAct/BioGRID) [PMID 26496610]; KLC3 (IntAct/BioGRID) [PMID 26496610]; KLF15 (IntAct) [PMID 32814053]; KLF3 (IntAct) [PMID 32814053]; KLF5 (IntAct) [PMID 32814053]; KLHL12 (IntAct/BioGRID/HPRD) [PMID 16189514, 25416956, 27716508, 32296183]; KLHL20 (IntAct) [PMID 32814053]; KPNA2 (BioGRID) [PMID 29042515].
BAG6 interacts with KRT222 (IntAct) [PMID 32814053]; LAMTOR5 (IntAct/BioGRID) [PMID 26496610]; LAPTM4A (IntAct) [PMID 32814053]; LARP4B (IntAct) [PMID 32814053]; LBP (BioGRID) [PMID 21988832]; LCK (BioGRID) [PMID 22863785, 29706626]; LGALS9C (IntAct) [PMID 32814053]; LLGL2 (IntAct/BioGRID) [PMID 26496610]; LMBR1L (BioGRID) [PMID 31073040]; LMNA (IntAct) [PMID 32814053]; LRRC61 (IntAct) [PMID 32814053]; LRRK2 (IntAct) [PMID 31046837]; MACF1 (IntAct/BioGRID) [PMID 26496610]; MAGED1 (IntAct/BioGRID) [PMID 17353931]; MALT1 (IntAct) [PMID 32814053]; MAP1B (BioGRID) [PMID 35777956]; MAP1LC3B (BioGRID) [PMID 33241194]; MAP3K4 (IntAct/BioGRID) [PMID 26496610]; MAP4K1 (IntAct/BioGRID) [PMID 32707033]; MAPK3 (IntAct/BioGRID) [PMID 26496610]; MAPK6 (IntAct/BioGRID) [PMID 21900206, 26972000]; MAPT (IntAct/BioGRID) [PMID 26496610]; MAVS (IntAct/BioGRID) [PMID 21903422, 32877691, 35543156, 36045679]; MCL1 (BioGRID) [PMID 31536960]; MDM2 (BioGRID) [PMID 29295817, 31647545].
BAG6 interacts with MECOM (BioGRID) [PMID 23858473]; MED20 (IntAct/BioGRID) [PMID 25281560]; MED23 (IntAct/BioGRID) [PMID 25281560]; MED4 (IntAct/BioGRID) [PMID 25281560]; MESD (IntAct) [PMID 32814053]; MEST (BioGRID) [PMID 21900206]; METTL14 (BioGRID) [PMID 36597993]; METTL23 (BioGRID) [PMID 23349634]; METTL27 (IntAct) [PMID 32814053]; METTL3 (IntAct/BioGRID) [PMID 29507755]; MKNK2 (IntAct/BioGRID) [PMID 26496610, 32814053]; MRI1 (IntAct) [PMID 32814053]; MRPL17 (IntAct/BioGRID) [PMID 26496610]; MRPL55 (IntAct/BioGRID) [PMID 26496610]; MST1R (IntAct/BioGRID) [PMID 35384245]; MTA1 (IntAct/BioGRID) [PMID 26496610]; MTCH2 (BioGRID) [PMID 32877691]; MTNR1A (IntAct/BioGRID) [PMID 26514267]; MTOR (IntAct/BioGRID) [PMID 26496610]; MYC (BioGRID) [PMID 29467282]; MYDGF (IntAct/BioGRID/HPRD) [PMID 16169070]; MYEOV (BioGRID) [PMID 33961781]; MYOF (IntAct/BioGRID) [PMID 26496610]; MYPN (IntAct/BioGRID) [PMID 26496610]; NBEAL2 (IntAct) [PMID 29187380].
BAG6 interacts with NBL1 (BioGRID/HPRD) [PMID 10390159]; NCR3 (IntAct/BioGRID) [PMID 18055229, 18852879, 22807449, 24133212, 27754869]; NDUFA6 (IntAct/BioGRID/HPRD) [PMID 16169070]; NDUFB11 (BioGRID) [PMID 21900206]; NHS (IntAct/BioGRID) [PMID 26496610]; NLRP12 (IntAct) [PMID 32226298]; NOMO1 (IntAct/BioGRID/HPRD) [PMID 16169070]; NOMO3 (HPRD) [PMID 16169070]; NOP2 (IntAct/BioGRID) [PMID 26496610]; NPY (BioGRID) [PMID 21988832]; NR1H2 (BioGRID) [PMID 21900206]; NRP1 (BioGRID) [PMID 34709727]; NTRK1 (BioGRID) [PMID 25921289]; NTRK3 (IntAct/BioGRID) [PMID 32707033]; OSBPL2 (IntAct/BioGRID) [PMID 26496610]; OTUB1 (IntAct/BioGRID) [PMID 26752685, 32814053]; OTUD7B (IntAct) [PMID 32814053]; OXSR1 (IntAct/BioGRID) [PMID 26496610]; PALMD (IntAct/BioGRID) [PMID 26496610]; PAQR9 (BioGRID) [PMID 31904842]; PASK (BioGRID) [PMID 24778252]; PCDHGC3 (IntAct) [PMID 32814053]; PCK1 (BioGRID) [PMID 21726808]; PCM1 (BioGRID) [PMID 26496610]; PDCD11 (IntAct/BioGRID) [PMID 26496610].
BAG6 interacts with PDCL (IntAct/BioGRID) [PMID 26496610]; PDE12 (IntAct/BioGRID) [PMID 26496610]; PDF (IntAct/BioGRID) [PMID 26496610]; PEBP1 (BioGRID) [PMID 31536960]; PEF1 (BioGRID) [PMID 27716508]; PELP1 (IntAct/BioGRID) [PMID 16169070]; PER1 (IntAct) [PMID 32814053]; PHKA2 (IntAct/BioGRID) [PMID 26496610]; PI4KA (IntAct/BioGRID) [PMID 26496610]; PIN1 (BioGRID) [PMID 21900206]; PINK1 (BioGRID) [PMID 31300519, 32332095]; PKMYT1 (IntAct/BioGRID) [PMID 32707033]; PLA2G2A (BioGRID) [PMID 21900206]; PLD5 (BioGRID) [PMID 35007762]; PLK1 (BioGRID) [PMID 21900206]; PLPP2 (IntAct/BioGRID/HPRD) [PMID 16169070]; PLPPR3 (IntAct/BioGRID/HPRD) [PMID 16169070]; PLXNA3 (IntAct/BioGRID) [PMID 26496610]; PMF1 (IntAct) [PMID 32814053]; PNPLA8 (IntAct/BioGRID) [PMID 26496610]; POLR2J (IntAct/BioGRID) [PMID 21988832]; POLR3F (IntAct/BioGRID) [PMID 26496610]; POU5F1 (BioGRID) [PMID 26687479]; PPIL3 (IntAct/BioGRID) [PMID 26496610]; PPP1R21 (IntAct) [PMID 32814053].
BAG6 interacts with PPP4C (IntAct/BioGRID) [PMID 17353931, 22863883]; PPP4R3B (IntAct/BioGRID) [PMID 26496610]; PPT1 (BioGRID) [PMID 26217791]; PRIM2 (IntAct/BioGRID) [PMID 26496610]; PRKAG3 (IntAct/BioGRID) [PMID 32707033]; PRKAR1B (IntAct/BioGRID) [PMID 32296183]; PRKN (IntAct/BioGRID) [PMID 32814053, 35256949, 35987950]; PRMT2 (IntAct/BioGRID) [PMID 23455924]; PRNP (IntAct/BioGRID/HPRD) [PMID 16169070]; PRPF40A (BIND/IntAct/BioGRID/HPRD) [PMID 15231748]; PRUNE2 (IntAct) [PMID 32814053]; PSEN1 (IntAct/BioGRID) [PMID 25959826]; PSMB2 (BioGRID) [PMID 32723828]; PSMC4 (BioGRID) [PMID 35271311]; PSMD14 (BioGRID) [PMID 26169395, 28821611, 35530310]; PSMD4 (BioGRID) [PMID 31647545]; PTH (IntAct/BioGRID/HPRD) [PMID 16169070]; PTMA (IntAct/BioGRID) [PMID 26496610]; PTN (BioGRID) [PMID 21988832]; PTPN12 (BIND/IntAct/BioGRID/HPRD) [PMID 15231748]; PTPRA (BioGRID) [PMID 28675297]; PTPRH (BioGRID) [PMID 28675297]; PTPRM (BioGRID) [PMID 28675297]; PTTG1 (IntAct/BioGRID) [PMID 26496610]; PWP2 (IntAct/BioGRID) [PMID 26496610].
BAG6 interacts with RAB10 (BioGRID) [PMID 30804014]; RAB11A (BioGRID) [PMID 35271311]; RAB13 (BioGRID) [PMID 30804014]; RAB14 (BioGRID) [PMID 30804014, 35271311]; RAB15 (BioGRID) [PMID 30804014]; RAB1A (BioGRID) [PMID 30804014]; RAB1B (BioGRID) [PMID 30804014]; RAB2B (BioGRID) [PMID 30804014]; RAB3A (BioGRID) [PMID 30804014]; RAB3IP (IntAct) [PMID 32814053]; RAB5A (BioGRID) [PMID 30804014]; RAB5B (BioGRID) [PMID 30804014]; RAB6A (BioGRID) [PMID 30804014]; RAB6B (BioGRID) [PMID 30804014]; RAB7A (BioGRID) [PMID 34432599, 35271311]; RAB8A (IntAct/BioGRID/HPRD) [PMID 16169070, 30804014]; RAB9B (BioGRID) [PMID 30804014]; RAC1 (BioGRID) [PMID 21900206]; RAD54L (IntAct/BioGRID) [PMID 26496610]; RAVER1 (IntAct/BioGRID) [PMID 26496610]; RB1 (IntAct/BioGRID) [PMID 26496610]; RCC1 (BioGRID) [PMID 21900206]; RCN1 (IntAct) [PMID 32814053]; RCN2 (IntAct/BioGRID/HPRD) [PMID 16169070]; REEP3 (IntAct/BioGRID) [PMID 26496610].
BAG6 interacts with REG1B (IntAct/BioGRID/HPRD) [PMID 16169070, 21900206]; RET (IntAct/BioGRID) [PMID 26496610]; RFXANK (IntAct/BioGRID) [PMID 25752541]; RGR (IntAct) [PMID 32814053]; RIPK4 (IntAct/BioGRID) [PMID 26972000]; RLIM (BioGRID) [PMID 24981174]; RMC1 (IntAct/BioGRID) [PMID 33144569]; RMND5A (BioGRID) [PMID 29911972]; RNF11 (IntAct) [PMID 32814053]; RNF115 (BioGRID) [PMID 24981174]; RNF123 (BioGRID) [PMID 24981174]; RNF126 (IntAct/BioGRID/HPRD) [PMID 14667819, 24981174, 25416956, 26186194, 26496610, 26508657 and 8 more]; RNF4 (BioGRID) [PMID 29180619]; RNF5 (BioGRID) [PMID 24981174]; RP2 (BioGRID) [PMID 35569519]; RPAP1 (BioGRID) [PMID 17643375]; RPN1 (BioGRID) [PMID 24594942]; RPS6KA3 (IntAct) [PMID 32814053]; RRP1B (IntAct/BioGRID) [PMID 26496610]; S100A4 (IntAct/BioGRID/HPRD) [PMID 16169070]; SAMM50 (BioGRID) [PMID 32877691]; SBF2 (IntAct/BioGRID) [PMID 26496610]; SCAPER (IntAct) [PMID 32814053]; SDC2 (BioGRID) [PMID 21988832]; SDC3 (BioGRID) [PMID 28675297].
BAG6 interacts with SEC61A1 (BioGRID) [PMID 20676083]; SEC61B (BioGRID) [PMID 20676083]; SEM1 (IntAct/BioGRID) [PMID 24811749]; SERPING1 (BioGRID) [PMID 21988832]; SERPINH1 (BioGRID) [PMID 21900206]; SERPINI2 (IntAct/BioGRID) [PMID 21516116, 31515488]; SETDB1 (IntAct/BioGRID/HPRD) [PMID 16169070]; SGTA (BIND/IntAct/BioGRID/HPRD) [PMID 14667819, 16777091, 23246001, 23533635, 24424410, 25036637 and 6 more]; SGTB (IntAct/BioGRID) [PMID 26496610]; SHARPIN (BioGRID) [PMID 28775156]; SIRT5 (IntAct/BioGRID) [PMID 26496610]; SIRT6 (IntAct/BioGRID) [PMID 26496610]; SLC16A11 (IntAct) [PMID 28666119]; SMAD3 (IntAct/BioGRID) [PMID 26496610]; SMARCD1 (IntAct) [PMID 32814053]; SMN1 (IntAct/BioGRID/HPRD) [PMID 16169070, 21900206]; SMN2 (IntAct/BioGRID/HPRD) [PMID 16169070, 21900206]; SNCA (IntAct) [PMID 32814053]; SPATA12 (IntAct) [PMID 32814053]; SPDL1 (BioGRID) [PMID 30258100]; SPP1 (IntAct/BioGRID) [PMID 21988832, 22779921, 32814053]; SPRED1 (IntAct) [PMID 32814053]; SRGN (BioGRID) [PMID 21900206]; SRSF2 (IntAct/BioGRID) [PMID 26496610]; STIP1 (BioGRID) [PMID 33239621].
BAG6 interacts with STUB1 (BioGRID) [PMID 24981174]; STX5 (IntAct/BioGRID/HPRD) [PMID 16169070, 20676083, 35543156]; SUZ12 (BioGRID) [PMID 27634302]; SYVN1 (BioGRID) [PMID 26424800]; TAC1 (IntAct/BioGRID/HPRD) [PMID 16169070, 21900206]; TARBP1 (IntAct/BioGRID) [PMID 26496610]; TARDBP (IntAct/BioGRID) [PMID 32814053, 35542047]; TBC1D32 (BioGRID) [PMID 32060556]; TCIRG1 (IntAct/BioGRID) [PMID 26496610]; TCOF1 (IntAct/BioGRID) [PMID 26496610]; TCP11L2 (IntAct) [PMID 32814053]; TCTN3 (IntAct) [PMID 32814053]; TDP1 (IntAct) [PMID 32814053]; TEK (IntAct/BioGRID) [PMID 35384245]; TEN1 (IntAct) [PMID 32814053]; TENT5A (BIND/IntAct/BioGRID/HPRD) [PMID 15231748]; TES (BioGRID) [PMID 28378594]; TFCP2 (IntAct/BioGRID) [PMID 25416956]; TGFBR2 (BioGRID) [PMID 28443643]; THAP3 (IntAct) [PMID 32814053]; TK1 (BioGRID) [PMID 21900206]; TLN1 (IntAct/BioGRID) [PMID 26496610]; TMTC1 (IntAct) [PMID 32814053]; TNIP2 (BioGRID) [PMID 27609421]; TOMM20 (IntAct/BioGRID/HPRD) [PMID 16169070, 33522017].
BAG6 interacts with TP53 (IntAct/BioGRID) [PMID 22653443, 31647545]; TP53BP1 (IntAct) [PMID 32814053]; TP63 (IntAct/BioGRID) [PMID 21988832]; TRA (BioGRID) [PMID 21636303, 23246001, 24594942, 31904842]; TRAFD1 (BioGRID) [PMID 24981174]; TRIM11 (BioGRID) [PMID 24981174]; TRIM14 (BioGRID) [PMID 29053956]; TRIM21 (BioGRID) [PMID 24981174]; TRIM25 (BioGRID) [PMID 29117863]; TRIM27 (BioGRID) [PMID 24981174]; TRIM28 (BioGRID) [PMID 33783327]; TRIM33 (BioGRID) [PMID 36261009]; TRIM67 (BioGRID) [PMID 36215168]; TRIM69 (IntAct) [PMID 32814053]; TRIOBP (IntAct/BioGRID) [PMID 26496610]; TRIP10 (IntAct/BioGRID) [PMID 26496610]; TSC1 (IntAct) [PMID 32814053]; TSC22D1 (IntAct/BioGRID) [PMID 17353931]; TSEN2 (IntAct/BioGRID) [PMID 26496610]; TSG101 (BioGRID) [PMID 19542561]; TSNAX (IntAct) [PMID 32814053]; TTR (BioGRID) [PMID 21900206, 26565908]; TUBA1A (IntAct) [PMID 27291054]; TUBA4A (BioGRID) [PMID 31838060]; TUBB3 (IntAct/BioGRID) [PMID 26496610, 27291054].
BAG6 interacts with TXNIP (BioGRID) [PMID 29378950]; UACA (IntAct/BioGRID) [PMID 26496610]; UAP1 (IntAct/BioGRID) [PMID 26496610]; UBAC1 (IntAct) [PMID 31413325]; UBL4A (IntAct/BioGRID) [PMID 19615732, 20676083, 21636303, 23246001, 24581120, 24981174 and 7 more]; UBL4B (IntAct/BioGRID) [PMID 32296183, 33961781]; UBL7 (BIND/IntAct/HPRD) [PMID 14667819]; UBQLN1 (IntAct/BioGRID) [PMID 28075048, 32296183]; UBQLN2 (IntAct/BioGRID) [PMID 30442662, 32296183]; UBQLN4 (IntAct/BioGRID/HPRD) [PMID 16713569, 27113755]; UBR2 (BioGRID) [PMID 24981174]; UBR3 (BioGRID) [PMID 24981174]; UBR5 (BioGRID) [PMID 24981174]; UBXN1 (BioGRID) [PMID 26389662, 29685906]; ULK4 (IntAct/BioGRID) [PMID 32707033]; URB1 (IntAct/BioGRID) [PMID 26496610]; USP1 (IntAct/BioGRID) [PMID 26496610]; USP13 (IntAct/BioGRID) [PMID 19615732, 24424410]; USP15 (IntAct/BioGRID) [PMID 26496610]; USP32 (IntAct/BioGRID) [PMID 26496610]; USP7 (BioGRID) [PMID 31647545]; UVSSA (IntAct/BioGRID) [PMID 26496610]; VAMP2 (BioGRID) [PMID 20676083]; VAPB (BioGRID) [PMID 24885147]; VCAM1 (BioGRID) [PMID 26337389].
BAG6 interacts with VCP (BioGRID) [PMID 21636303, 23383273, 23665563, 32645369]; VDAC2 (IntAct) [PMID 32814053]; VIRMA (BioGRID) [PMID 29507755]; VPS26A (IntAct/BioGRID) [PMID 26496610]; VSX1 (IntAct) [PMID 32814053]; VSX2 (IntAct) [PMID 32814053]; WDFY3 (IntAct/BioGRID) [PMID 26496610]; WDHD1 (BioGRID) [PMID 22863883]; WDR5 (BioGRID) [PMID 33022573]; WDR83 (IntAct/BioGRID) [PMID 26496610]; WDR91 (IntAct/BioGRID) [PMID 26496610]; WFS1 (IntAct) [PMID 32814053]; WRAP73 (IntAct/BioGRID) [PMID 17353931]; WWP2 (BioGRID) [PMID 24981174]; XRN1 (BIND/IntAct/BioGRID/HPRD) [PMID 15231747, 26496610]; YBX1 (IntAct/BioGRID) [PMID 26496610]; YRDC (IntAct) [PMID 32814053]; ZBTB2 (BioGRID) [PMID 33301849]; ZBTB38 (BioGRID) [PMID 29490077]; ZBTB8OS (IntAct) [PMID 32814053]; ZDHHC5 (IntAct) [PMID 31402609]; ZFAND2B (BioGRID) [PMID 24160817, 26337389]; ZFYVE9 (IntAct/BioGRID/HPRD) [PMID 15231748]; ZHX3 (IntAct) [PMID 32814053]; ZNF286A (IntAct/BioGRID) [PMID 26496610].
BAG6 interacts with ZNF346 (IntAct) [PMID 32814053]; ZNF488 (IntAct) [PMID 32814053]; ZNF598 (BioGRID) [PMID 28685749]; ZRANB1 (BioGRID) [PMID 33853758, 35944360]; ZUP1 (BioGRID) [PMID 29563501]; ZXDC (IntAct) [PMID 32814053].
BAG6 is in a complex with AMFR (CORUM) [PMID 23665563]; FAF2 (CORUM) [PMID 23665563]; GET4 (IntAct/CORUM) [PMID 14681455, 20676083, 21636303, 23246001, 25535373]; HSPA2 (CORUM) [PMID 26153132]; UBL4A (IntAct/CORUM) [PMID 14681455, 20676083, 21636303, 23246001, 25535373].